Set: SCH
Species: Homo sapiens
Database: Harmonizome dataset DepMap CRISPR Gene Dependency
Link: https://depmap.org/portal/cell_line/ACH-002198
Set type: cell line
Association: gene-cell line associations by sensitivity of cell line to gene knockdown
Measurement: relative cell proliferation

Genes (1676):
BRS3, SPINT4, TMEM244, FERRY3, MAPK8, KLRD1, ZNF433, PAGE1, GPR85, LIPK, FLG2, HSPBAP1, PLA2G4C, AFG1L, ZNF215, FABP2, CLN5, NKIRAS1, GPR22, ZBBX, PABPC5, MLF1, HHLA2, ZFAND4, CD200,
SLITRK6, CMTM1, FAM227B, SLC41A2, HMSD, IFNG, RND3, ANXA3, BEX3, FEZ1, ATP13A3, ABITRAM, COLQ, TAS2R39, CASP3, ZNF385D, ZNF780A, ZNF586, CACNG3, PTCH1, SPEF2, KRTAP9-1, ABCA5, NMRK1, ZNF682,
FSD1L, ZNF804A, GRIK1, SCG3, SLC35F5, SEMG1, PJA2, TTC23L, ZNF823, MORN2, CAPNS2, ELMOD1, C7, MFAP3, GNB4, CALCOCO2, ZNF845, KCNH5, ZNF267, ZFAND1, SNTN, CYP3A5, CCDC148, KRTAP25-1, ACAD11,
TCEAL7, CAPZA3, MORC3, ZNF354A, ZMYM1, TMEM42, THNSL1, PDGFC, ZDHHC21, DYNLL2, ZNF555, RNASE11, GABRA1, PALLD, PMCH, BCL2L15, ZC2HC1A, RMDN2, CCNB2, ZNF426, LRRC28, RIPOR2, SYCP2L, PDE5A, RIOK3,
ARPP21, STX3, ZNF480, PCCA, PLEKHA8, ZNF583, SLC38A6, VAX1, GPALPP1, NPY1R, RRP8, PCDHA8, NAP1L4, DCPH1, SRGN, PARP8, TAS2R20, ACSBG2, C5orf34, OXNAD1, LOX, RO60, BST1, PNPLA3, USP46,
TYK2, TMEFF2, RIN2, ZNF222, FKBP15, F9, WFDC10A, UBE2U, ARAP2, RTL4, MAP2K4, FDCSP, ADAM23, BPIFB4, PEG3, MNS1, SYCP1, TPH1, GLRA2, MAK, NEK9, AP4E1, TMEM184C, ZNF484, C6orf118,
NXPH1, USH1C, RUBCNL, INVS, GALK2, ZNF90, MAMDC2, MICU2, TNP2, PIAS2, RBM11, ZNF81, HS3ST3A1, FKBP14, CCDC127, CD28, KIAA0753, PANK1, MIA2, ZNF189, NSUN7, YIPF4, CMA1, CCDC122, ZNF790,
NEMP2, MAJIN, SLC25A21, RFTN1, CAB39L, MYO1D, AIDA, IQUB, SNX7, OLFML1, MIPOL1, MCMDC2, CLXN, VGLL3, KAZALD1, APPL1, APOBEC4, NEK5, ZNF358, MTMR10, KCNIP4, FAM220A, CLEC9A, CFAP69, CEP126,
NSUN6, FLT3LG, IL5RA, ARHGAP24, NOSTRIN, RBAK, KDM4C, CLCN1, UCMA, KLRC1, CCL11, TMC5, COXFA4L3, BCLAF3, CCDC121, ZNF211, LBHD1, EFNB2, TAF1L, OOSP2, EML4, CIBAR1, SLC9C1, RDX, BBS10,
KIF3B, GKAP1, ZNF782, TASL, CAMTA2, SUV39H2, HMGB4, ZNF654, C10orf71, ZNF383, NMI, TBPL1, GCNT1, PADI2, DSC2, HS3ST5, GUCA1C, EDDM3B, RAPGEF6, PXK, ZNF286A, UBXN2B, MAPDA, ARB2A, CAMK4,
CCR1, ITIH2, KPTN, GREB1L, TAS2R42, MOXD1, PGBD1, SMIM20, RALGPS1, PIKFYVE, CFAP47, KRT9, SPATA9, NR6A1, LRRC39, CNN1, GK2, EHD3, ZNF416, CCAR2, MTRES1, DYDC1, SLC22A10, GMFB, C8orf58,
ZBTB10, LDLRAD2, LITAF, GBP6, ABCA8, TMCO2, CCDC112, SPINK14, PACRGL, ITGA8, UGT3A2, ZNF776, CNBD1, TLR7, ENTPD4, RAD52, CYP3A43, TNFSF12, GRPR, KRT1, RBM7, IL2RA, PPP3CB, APLN, GSTO1,
MLH3, FHL3, TINAG, TMEM167B, CSNK2A2, LPCAT2, PIK3R3, SEC14L2, UGT2B4, ZSCAN23, SLC35G2, MAGED2, CT83, EMB, CDC42SE2, CSRP1, VGLL2, DEPDC7, LMAN2L, LEKR1, SULT1C2, USP6, ENPP3, KLHL24, MYEF2,
VTI1A, RAD18, SLC30A6, AKAP9, SLC7A14, HYAL4, SNX6, ZNF175, TBATA, SERPINI1, SPATA17, PIGP, PRR27, TMEM178A, CAAP1, CTSG, NAPB, ZPBP, DYDC2, CCL17, CCDC198, ZNF165, RNASE2, SAMD13, ERI2,
CPNE4, KCNA4, CDH18, SCAPER, RNASE4, FCER2, ANKRD50, ZNF112, ZNF880, ARHGAP6, ZNF347, CLEC2D, MMP1, PRRG1, BABAM2, MAGEA4, AGTPBP1, IRAG1, PIGK, DHRS12, TAS2R8, CARD8, RALB, SLFN12L, HERC4,
CR2, TET1, ENTPD7, SCIN, CCDC30, RGS4, ZNF410, SLFN5, TMEM182, R3HDM4, CCL7, ZNF184, DTWD1, TBK1, ZNF114, PDE6H, IFT88, GBP7, PCDHGB1, IFT52, PMP2, NIT2, CHN1, PIK3C2G, KRTAP27-1,
PGM2L1, CD40LG, KLHL27, LY96, NCKIPSD, TMEM14B, PRKAG2, HLA-DMA, COCH, S100A9, IFIT1, ZNF547, UBE2D1, UBXN2A, KRTAP8-1, SLC60A2, ADGRE3, PARP2, TANK, CPXCR1, SAA4, ARHGEF33, ARMH2, CLNK, SNRK,
CAGE1, NUCKS1, DEFB125, GSDMC, RGS11, SPATA18, ARL1, OTUD4, PIBF1, ARHGDIG, RAB27B, CBS, ZNF441, CUTC, ABCA10, SETMAR, S100PBP, SPOCK3, RCVRN, RPA4, FBXL2, NAP1L2, SLC19A2, RPS6KB1, ARL14EPL,
CLEC17A, TCEAL1, ITGB3BP, CABCOCO1, SLC26A5, PLPPR1, SHLD1, MGAT4C, CFH, LRRFIP2, SLC12A1, CRTAM, GPR119, LPAR3, IL18RAP, CAMK2D, TMEM232, MTMR2, QTRT2, SELENOK, CLEC4E, IQCB1, MYF5, NFATC4, ISM1,
TMEM132B, PDIK1L, CCDC69, CHD2, ZNF382, SHC3, HOXB2, MEA1, CPT2, FAM110A, KLK12, FAM120AOS, UBE2D2, HNRNPH3, LIPA, CAMK2G, C21orf91, ME1, FZD3, SPMIP7, NBN, DAZL, ALKBH4, CHCHD7, CRYBA1,
LRRN1, IFT38, TTLL6, DYM, JPH2, PHLDB2, SCEL, HOXC6, LBH, SH3BGR, ZKSCAN2, SGCB, VIP, RRP1B, NTN4, VN1R2, EPS15L1, CBX5, CD47, CCDC152, DESI2, ZNF223, TMEM217, SPATA6, NHS,
RGS22, CEP162, TOGARAM2, NPHS2, BAG4, ZNF501, APOC2, AIG1, PTGS1, PRKAR2A, AGER, GLYATL2, HAVCR2, GALNT3, DORIP1, RTN1, AK8, ADAM2, RAD21L1, VCF1, RUNDC1, SCAND3, FSHR, ANGPTL3, ANKK1,
ZBED11, EVX2, NOL4, SUMO1, UQCC5, SHTN1, CYLC1, ILRUN, ITIH1, GKN2, RD3L, CFHR5, FOLH1, NAP1L1, MOGAT3, C3orf62, SUMF1, SPRED2, ZNF436, CALN1, ERGIC2, CDS1, IPCEF1, SPATA31G1, SNX16,
DENND5B, SMCO3, SLFN13, ZNF430, DCANP1, CD9, CXorf66, BEX4, E2F7, GDNF, DACT1, HLA-DMB, IL20, DNMT3L, MITD1, TBC1D5, PCDHGA9, NKX1-2, DCUN1D4, GTF2A1L, C22orf31, ERLN, ARL3, ZNF679, IMMP1L,
ECM2, COL5A1, LCN8, ANP32A, VTN, ATAD2B, SGTA, BEX5, UBQLNL, IL7, KBTBD12, LZTFL1, WWOX, SLC35B4, FAM124B, DLEC1, CCDC90B, OBI1, TRIM33, SLCO1B1, A2ML1, ODF1, ARHGEF3, CD63, NCAM2,
SNTG1, ERP44, DAB2, S100A10, TERB2, POMT1, SH3GL2, FRYL, PROKR2, SPDYA, SH2D4A, CXCL12, TFAP2C, DPRX, AASS, MUC1, CD2, FXR2, IL18, TMEM126B, TRAPPC6B, ALDH2, TSPAN5, ANKRD1, KCNT2,
S100P, CIITA, FAM171B, NPVF, EPPIN, MOB3B, NUCB2, THUMPD2, ENTPD1, TBC1D23, IRAK4, NHLRC3, ARSK, PRKAG1, CCDC70, CETN2, HHIP, CNBP, SLC25A40, PCDHGC5, PLAAT4, ZNF709, MYO6, SLIT2, RECQL,
DEUP1, NRIP3, MARK1, GPRC6A, CCNB1IP1, DYNC2LI1, ZNF442, MOCS2, ABLIM2, ACACB, HYKK, SGCD, RNF182, APOBEC3C, ZNF280D, RHBDL3, LRP6, EYS, ATP2C2, CD55, UBE2D4, ZNF570, CACNG2, SLFN14, TIGD4,
WDR41, KCNA2, MPZL3, ZFP37, F5, SAAL1, CYP51A1, SLC39A11, SPAST, METTL5, ZNF449, PHF8, TOM1L2, RNF38, GCNT4, WDR72, ZNF16, ADAMTS6, ZBED8L, TMEM138, DERL1, ZBTB2, MAGEH1, TRDN, GLO1,
MIXL1, ZNF320, PPP1R26, ADI1, FNDC7, WDR47, TREML4, PRRT2, MAPKAPK2, SLCO4C1, TSLIG2, RGL4, DMD, DAP, TMEM70, MORN5, ACAP2, CLEC4A, C6orf163, HCAR1, ENAH, LCE3C, CSGALNACT2, STX19, PSME3IP1,
KRTAP5-5, BBIP1, ARMC3, FBXO25, ZNF639, ARMCX2, SLC22A16, CKAP4, IFT57, SIRPD, LCORL, FBXO48, GAN, WDR76, RUNDC3B, ADAMTS18, ATF2, ZNF343, PUS10, ZNF714, NUP42, OPRPN, SLC16A4, FABP3, GRB14,
ASIP, DIPK2A, TM9SF2, STAG3, ZNF133, CYP4Z1, GRK4, CCDC146, ADGRG3, TFPI, SARAF, CKLF, GABARAPL2, TMEM68, IL2, PRKACB, KIF27, LACC1, ADH6, ZBTB41, IDI1, KRTAP3-2, CHST9, TASP1, SOCS5,
ZNF280C, BIRC3, PHTF1, LIPN, A4GNT, AFAP1, PIP4K2A, SERPINB8, ICAM1, TSPAN2, TMTC2, PIAS3, ZNF493, SHROOM4, SYTL2, PARP15, SLC25A31, HIBCH, ZCCHC3, DRGX, FAABTP, DNAJC12, MDFIC, APOB, LRG1,
RPS27L, SPIB, ARSH, TMEM126A, C1S, CCDC102B, HMGN4, PPDPF, ARHGAP5, ZNF483, ELF2, FUNDC1, CD33, CLDND1, VDAC2, LRRC36, CCT6B, TRMT11, TRABD2A, TAF15, METTL9, PCMT1, ACP4, ZNF230, ETV4,
TNIP3, PROX1, ARL5A, ELOVL7, HPS1, BBS7, UBFD1, PIWIL1, FRY, SLC25A33, DENND1C, HYCC1, TSHB, NOVA1, FBXL4, CIMAP3, ARFGAP3, ENPP4, ESYT3, IFT81, ZNF567, MVB12B, THSD4, SCN7A, ZNF195,
OXR1, GORAB, PICK1, FBXW7, LGI1, KLHDC2, SWAP70, UBXN6, SPAM1, PLPP1, LYSMD4, MINDY2, CRIP3, TEF, CBY1, SLC35D2, ULK2, RNASET2, PLEKHH1, GLTPD2, KCTD9, ZNF300, NGEF, PRR19, SLAMF6,
MVP, ZFP69, TM9SF4, TIMD4, CBLN4, MTHFD2L, RCBTB2, PKHD1, SPIC, EFCAB9, CXCL9, RBFOX3, REP15, TMEFF1, ABCA1, OSBPL8, COLGALT1, CAMK2N1, NCKAP5L, ATP5MJ, GOLM2, TTC5, TMPRSS11F, RABGAP1L, RHOT1,
CFI, MS4A13, CTSL, TDRKH, PTCD2, LYSMD1, KRT12, SAFB, TEX55, TAB3, GCSAM, TSC22D1, SNTA1, C9orf85, AP4S1, EXTL2, SGSM3, TYW5, ZNF160, TCP11, PFN4, SH3GL3, CST11, SMIM13, KLF1,
DERA, NUMB, HDHD5, TPRX1, LYRM1, ACSL5, CTSZ, SLC25A2, SPANXN2, STK33, FSCN3, WFDC13, DDX50, TBC1D8B, ECI1, MYPN, GSTO2, ATF7, AIMP1, ZNF10, SLC9A5, CSN3, PHF10, SPATA25, TMEM255A,
LIPJ, ITGA5, HEMGN, ZNF543, RIIAD1, PPT2, TTC9C, CREBRF, KRT13, CNPPD1, FBXO44, ATAD1, CAPN7, SCAF11, RNF10, ANTXR1, SEL1L, ZNF28, HDAC2, CEP19, ATP6V0D2, PHOSPHO2, CDK14, SYCP3, HSPB3,
HMGN5, MUSK, TMEM43, ST7L, QPCTL, SPINDOC, DPF3, EML2, KLHL41, ANGPTL5, KATNBL1, AZGP1, SNX24, CMC2, TAS2R5, DAAM1, METTL23, ZNF700, YTHDC2, AKNAD1, CEP83, CYTH2, CPVL, NDUFAF5, TMEM171,
ZNF606, RNF133, IFNE, PPP2R1B, PTRH2, CDKL5, TAAR2, DRG1, ZNF124, FBXW12, SLC39A14, KRTAP19-6, CHD1L, CTIF, COL4A5, ZNF219, ZNF182, TGFBR3, CYP2C18, SPMIP10, ELMOD2, PPL, DBF4B, TULP2, ZFP62,
CPEB3, EPO, ENTHD1, CBLC, PTN, KSR1, AKT3, GPBP1L1, WLS, DMTN, RAB13, GCNT3, ST3GAL6, BCO1, KIAA1210, ZNF841, SLC44A3, SLCO1C1, MME, CCR5, CD300LD, MINDY4, SUSD4, ZNF552, DEFB123,
NR2F1, SPINK9, ZNF490, HACE1, TEK, DRC11, EFHB, C5orf46, ATM, AADAC, CDH9, CCR4, CDK8, PAK1, SEC31B, SLC49A4, CBX4, ZNF350, RAB11FIP2, LAIR2, C1GALT1, KICS2, C19orf67, FRMD5, NIBAN1,
PRDM9, NCOR1, UBE2E2, RPS6KA4, TTC3, IPO8, CIB3, NUDT22, PTER, WDR44, ANKRD23, FAM177A1, SETDB2, ZBTB40, TMED7, ZBTB25, C6orf58, AKIP1, ZNF689, CYSLTR2, MEIG1, FAM133A, ZNF582, DNAH12, CROT,
MANEA, RPRD1A, RAP1A, BCORL1, SEC22A, SLC24A1, CRP, ZNF585A, ZNF214, RRAGD, SNX1, SPG11, SYNPO2L, STK3, NTAQ1, RSBN1, CCNE1, LRTM1, NDUFS4, GXYLT1, TEX47, SSC5D, MPPE1, ATP2A1, TMEM97,
ZNF778, CACNG1, SLC16A12, MUC16, ETFB, ZFP57, MYH4, SGIP1, IZUMO1, PITPNC1, ZNF391, C7orf57, PACS2, SYT13, PROK2, CES2, SALL4, THAP6, GCA, TTC33, PHC2, PCBP4, EPB41L4A, PTPN3, PHF20L1,
MARCKSL1, TAS2R7, ZNF345, HPF1, FBXW2, MTERF2, SPMIP3, GLRX2, OTOL1, TP53TG5, GLYATL1, JCAD, BARX1, BCL2L2, BCKDK, MTMR8, IFT54, EVI2A, HMCN1, ZDHHC2, ZNF512, SLC10A7, SFXN2, PCNP, TTLL4,
PAGE4, BLTP3A, TNFSF13, PUM2, HEATR6, ZNF594, TMED4, PTPN4, NDEL1, IL1RAPL1, YTHDF1, SLC10A5, FGF21, CFAP96, LRRTM2, ARL6IP1, MTA3, USH2A, MAPKAP1, MBD4, BARX2, TEX36, SPTLC3, STK17B, GHITM,
SETD5, SEPTIN4, UEVLD, RNF24, PIK3R1, VCAN, TMED5, ANXA2R, GHRHR, RBM12B, TMEM237, GOLPH3L, PLEKHB2, PKDCC, SOX2, THUMPD1, ENTR1, WDR5B, IDS, PREPL, MYCBPAP, LRP2BP, MTRR, TJP1, SELENOS,
RCHY1, CDC25A, BARHL2, PDK1, KCTD16, BCDIN3D, ANKRD12, PTPN22, SCGB3A1, SLC39A12, CLEC2B, RABL3, CSNK1G1, RRH, ZNF711, MAP2K5, USP31, ITPRID2, SPRED1, TBX3, APOL6, CCDC7, TCP11L2, SMAP2, KRT24,
ITSN1, RFWD3, ARMH1, ZNF529, ALOX15B, ST6GALNAC2, H4C2, ZNF808, CXorf38, BMP3, RBPMS, IL18R1, MOV10L1, OLA1, SPEM2, PWWP3B, SMARCC1, PDK4, ANKIB1, PPP3R1, BNIP3, CGN, BPNT1, SOCS4, SAT2,
TK2, CLK1, PTGES3, KRT77, ELMO1, TSN, TXNDC12, SP100, SLC25A24, STYX, YIPF1, RNF167, RFTN2, TNFRSF17, KIAA1143, NAA16, TRIM36, PEAK1, ABCD3, SSTR2, ATP7B, ARPP19, DPP4, CNMD, FRMD3,
TMBIM4, ZSCAN16, OTOS, SLC5A1, TTC12, TMEM128, SLAMF1, MMP8, LASP1, SPTLC2, HTR3E, ZNF154, FN3KRP, SH3BP5, EEA1, APOL5, SGCZ, C1orf21, CCDC38, CD200R1L, TCHH, AMZ2, AXDND1, ZNF486, EBF1,
RCN2, UBL4A, SECISBP2L, C18orf32, REG3A, PRPF40B, LRRC37B, SCN5A, XIRP2, SRSF5, ATXN1L, ARL5B, TMEM168, HK1, MAP3K13, EVI2B, PIGB, LIN7A, RASSF3, RAB9B, NRDC, ZNF503, ART4, LSP1, SERPINB1,
SPINK13, TMC8, RTKN2, PLEK, PRPSAP2, CACNB1, TPP2, CFDP1, CBR1, CXCL17, JAK3, GPR139, CLUL1, CLTCL1, RUFY2, ZNF620, TDRD9, CCDC178, C2orf15, OCIAD1, SEC24A, DOCK6, RNASE12, CCDC172, LIFR,
PLPP3, SERPINB6, GBP5, DCP2, STPG2, DNAJC10, SMIM19, DIPK1A, LHFPL4, DFFA, PCDH18, HSBP1L1, RFPL2, CTSC, L3MBTL1, GRSF1, PCOLCE2, CHRNA5, SETBP1, QSER1, KRCC1, TMEM81, SLC25A25, IFNA14, LRIG2,
TSTD2, KIAA0232, CFAP95, ICOS, DDRGK1, FAM20C, RUFY1, IL31, MAPK1IP1L, PI15, POM121L2, VWC2L, C4BPB, MYO3B, UBXN10, SLC9A9, SMC1B, PLPP4, KIFBP, DNAJB7, PCDHB11, TMEM50B, BAG5, PABIR1, LCA5L,
P2RY12, TSBP1, STX17, SLC17A1, MTMR14, HAGH, CYTH1, AASDHPPT, PPM1K, PMM1, MEF2A, CER1, BBS4, PABIR2, BCL2A1, GRAMD2B, PLA2G5, NT5C1A, GOPC, CIAO2A, C16orf89, SLFN11, UGT1A5, PDIA6, UGT2B15,
UVRAG, USP40, HBE1, IP6K2, SKAP1, MCF2L2, CYP2C9, TRMT2A, RSRC1, FAM53C, PLA2G12B, ANKRD34B, EOMES, KLF12, GJA9, SPMIP5, METTL21C, HP1BP3, COQ3, ACKR4, ATG4C, RNF139, HIKESHI, EGR2, ZNF33B,
C17orf78, ZSCAN22, ADAMTS4, GMNC, DSEL, NWD2, SNX25, MFN1, KDELR1, RBM26, SLCO6A1, STAM2, FASTKD1, CYP39A1, PARL, HMGXB4, TMEM225, PLA2G7, NSD2, HOXB4, CPLANE1, TMEM41B, KHK, RAB25, ZBP1,
SPCS1, SELL, SPATA31E1, WWC2, MANBAL, ZNF665, FBXL13, CCSER2, ZNF578, TDRD10, KCNQ2, MYCT1, CASP7, CMTM6, CPAMD8, ORMDL3, LELP1, HROB, PITHD1, CYP2C8, AGBL3, EPC1, DCUN1D2, SCAF1, ADD3,
RBIS, MS4A12, LEMD1, PLD5, CLTRN, KDELR2, GUCA1B, CLEC3A, DYNLT2, TTL, MS4A7, PENK, FBXW9, COMMD2, MX1, KRABD2, SLC28A1, KISS1, KLRC3, CRX, ERG28, C15orf40, VAMP4, FRK, GBP4,
C1orf87, TMC2, SYCE2, SH2D1B, TIGD6, HBB, LSM1, RNF34, PPIL3, DDX19A, HMGCL, GALNS, PCMTD1, IL13RA2, ITGA6, GBE1, MLC1, IFNA10, FAM169A, SEC22C, C6orf62, MYLIP, ZNF425, TBC1D2B, DIS3L2,
IGSF23, GCM2, AP1AR, DNAJC6, ANP32E, THAP2, AK5, KRTAP21-2, ZNF221, RAB39A, PXN, APEX1, DCXR, CD86, CTSO, PEG10, TBC1D9, PTRHD1, LIAT1, CCDC66, TNFRSF11A, ZNF600, TSLIG3A, GZF1, ADCY1,
ZNF878, DYNLT2B, NEDD4, HAAO, HMGCS2, GLMN, AKAP3, EVA1C, TENT2, DCLRE1A, ZKSCAN5, BMPR2, SPOPL, LRRC52, GOLGA7, KRT75, PGBD4, C3orf38, KLHL7, FGA, ACSM1, MOSMO, FAM47E, VDAC3, PRKCA,
PBX3, BOLA3, INHBB, SUGP2, YBEY, TEX38, NPY, STARD6, CLCC1, ZBTB37, ZNF169, KLHL5, ZNF506, AKR1C2, PEX13, SIK1, FYB1, TMIGD1, NTS, PIGH, NSFL1C, CERS5, SLC39A8, CD300A, SYT2,
NAA38
